Compound: TPCK
Species: Homo sapiens
Database: Probes & Drugs

Targets (41):
- ABHD5 (abhydrolase domain containing 5, lysophosphatidic acid acyltransferase): biochemical pActivity 5.72
- ALDH1A1 (aldehyde dehydrogenase 1 family member A1): biochemical pActivity 6.1
- BLM (BLM RecQ like helicase): biochemical pActivity 4.3
- CASP3 (caspase 3): inhibitor; covalent
- CDK8 (cyclin dependent kinase 8): biochemical pActivity 4.9
- CELA2A (chymotrypsin like elastase 2A): biochemical pActivity 4.32
- CMA1 (chymase 1): biochemical pActivity 5.48
- CYP1A2 (cytochrome P450 family 1 subfamily A member 2): biochemical pActivity 4.9
- CYP2C19 (cytochrome P450 family 2 subfamily C member 19): biochemical pActivity 5.0
- CYP2C9 (cytochrome P450 family 2 subfamily C member 9): biochemical pActivity 4.7
- CYP3A4 (cytochrome P450 family 3 subfamily A member 4): biochemical pActivity 5.5
- DNAB: biochemical pActivity 5.69
- GMNN (geminin DNA replication inhibitor): biochemical pActivity 5.5
- HIF1A (hypoxia inducible factor 1 subunit alpha): biochemical pActivity 4.6
- HPGD (15-hydroxyprostaglandin dehydrogenase): biochemical pActivity 4.72
- HTT (huntingtin): biochemical pActivity 4.45
- KMT2A (lysine methyltransferase 2A): biochemical pActivity 4.95
- LEF: biochemical pActivity 4.8
- LMNA (lamin A/C): biochemical pActivity 5.15
- MAPT (microtubule associated protein tau): biochemical pActivity 5.1
- MEN1 (menin 1): biochemical pActivity 4.95
- MTOR (mechanistic target of rapamycin kinase): cellular pActivity 4.7
- NFKB1 (nuclear factor kappa B subunit 1): biochemical pActivity 5.5
- NFKB2 (nuclear factor kappa B subunit 2): cellular pActivity 5.36
- NFO: biochemical pActivity 5.15
- NPSR1 (neuropeptide S receptor 1): biochemical pActivity 4.8
- PLIN1 (perilipin 1): biochemical pActivity 5.73
- PLIN5 (perilipin 5): biochemical pActivity 5.72
- PMP22 (peripheral myelin protein 22): biochemical pActivity 4.52
- RAD51 (RAD51 recombinase): biochemical pActivity 6.15
- RELA (RELA proto-oncogene, NF-kB subunit): cellular pActivity 5.36
- REP: biochemical pActivity 5.86
- RORC (RAR related orphan receptor C): biochemical pActivity 4.62
- SVBP (small vasohibin binding protein): inhibitor; covalent
- TGR: biochemical pActivity 4.95
- THPO (thrombopoietin): biochemical pActivity 5.0
- TIMM10 (translocase of inner mitochondrial membrane 10): biochemical pActivity 6.19
- TIMM23 (translocase of inner mitochondrial membrane 23): biochemical pActivity 5.66
- TP53 (tumor protein p53): biochemical pActivity 5.35
- TSHR (thyroid stimulating hormone receptor): biochemical pActivity 4.5
- VASH2 (vasohibin 2): inhibitor; covalent
